Organism: Homo sapiens
Source: Rat Genome Database disease ontology annotations
Evidence codes: IAGP association of genotype and phenotype

Genes annotated directly (2):
- SETD2 (SET domain containing 2, histone lysine methyltransferase): IAGP from ClinVar PMID:27993330
- EPOR (erythropoietin receptor): IAGP from ClinVar PMID:17488692

Disease: childhood acute megakaryoblastic leukemia
An acute megakaryocytic leukemia that is characterized by fusion oncogenes involving transcriptional regulators in childhood.
Identifier: DOID:0080794
Synonyms: acute megakaryoblastic leukemia without Down syndrome; pediatric non-Down syndrome acute megakaryoblastic leukemia
Parent terms: is a childhood leukemia; is a acute megakaryocytic leukemia
